Disease: spinal muscular atrophy
Species: Homo sapiens
Database: Alliance of Genome Resources disease annotations
Description: A motor neuron disease that is a degenerative neuromuscular disease characterized by lower motor neuron degeneration associated with progressive muscle weakness and atrophy.
Identifier: DOID:12377
Synonyms: adult onset spinal muscular atrophy; bulbospinal neuronopathy; distal spinal muscular atrophy; hereditary motor neuronopathies; hereditary motor neuronopathy; myelopathic muscular atrophy
Parent terms: is a motor neuron disease; is a spinal cord disease
Child terms with annotated genes: adult spinal muscular atrophy (1); childhood spinal muscular atrophy (5); Kennedy's disease (3); spinal muscular atrophy with lower extremity predominant (4); spinal muscular atrophy, Jokela type (3); autosomal dominant adult-onset proximal spinal muscular atrophy (2); X-linked distal spinal muscular atrophy 3 (1); autosomal recessive distal hereditary motor neuronopathy (10); autosomal dominant distal hereditary motor neuronopathy (17); neurogenic scapuloperoneal syndrome Kaeser type (1); scapuloperoneal spinal muscular atrophy (1); X-linked spinal muscular atrophy 2 (1)
Evidence codes: IAGP association of genotype and phenotype; IDA direct assay; IEA electronic annotation

Associated genes (14):
- ANKRD1 (ankyrin repeat domain 1): implicated, IDA PMID:14516314
- AR (androgen receptor): implicated, IAGP PMID:10400640
- ATP7A (ATPase copper transporting alpha): implicated via orthology, IEA based on CCC2 (Sce)
- ATP7B (ATPase copper transporting beta): implicated via orthology, IEA based on CCC2 (Sce)
- DPP6 (dipeptidyl peptidase like 6): implicated, IAGP PMID:19332697
- GARS1 (glycyl-tRNA synthetase 1): implicated, IAGP | implicated via orthology, IEA based on GRS1 (Sce)
- GEMIN2 (gem nuclear organelle associated protein 2): implicated via orthology, IEA based on smi-1 (Cel)
- HEXB (hexosaminidase subunit beta): implicated, IAGP PMID:1720305
- KIF5A (kinesin family member 5A): implicated via orthology, IEA based on Khc (Dme)
- KIF5B (kinesin family member 5B): implicated via orthology, IEA based on Khc (Dme)
- KIF5C (kinesin family member 5C): implicated via orthology, IEA based on Khc (Dme)
- SMN1 (survival of motor neuron 1, telomeric): implicated via orthology, IEA based on Smn (Dme), smn-1 (Cel), smn1 (Dre) | implicated, IAGP PMID:7813012
- SMN2 (survival of motor neuron 2, centromeric): implicated via orthology, IEA based on Smn (Dme), smn-1 (Cel), smn1 (Dre)
- VAPB (VAMP associated protein B and C): implicated, IAGP PMID:15372378

Further genes annotated to more specific terms (40):
- ASAH1 (N-acylsphingosine amidohydrolase 1)
- BAG3 (BAG cochaperone 3)
- BICD1 (BICD cargo adaptor 1)
- BICD2 (BICD cargo adaptor 2)
- BSCL2 (BSCL2 lipid droplet biogenesis associated, seipin)
- CHCHD10 (coiled-coil-helix-coiled-coil-helix domain containing 10)
- CHCHD2 (coiled-coil-helix-coiled-coil-helix domain containing 2)
- CHCHD2P9 (coiled-coil-helix-coiled-coil-helix domain containing 2 pseudogene 9)
- COQ7 (coenzyme Q7, hydroxylase)
- CRYAA (crystallin alpha A)
- CRYAB (crystallin alpha B)
- DCTN1 (dynactin subunit 1)
- DDX20 (DEAD-box helicase 20)
- DES (desmin)
- DNAJB2 (DnaJ heat shock protein family (Hsp40) member B2)
- DYNC1H1 (dynein cytoplasmic 1 heavy chain 1)
- EMILIN1 (elastin microfibril interfacer 1)
- FBXO38 (F-box protein 38)
- GDNF (glial cell derived neurotrophic factor)
- HSPB1 (heat shock protein family B (small) member 1)
- HSPB3 (heat shock protein family B (small) member 3)
- HSPB8 (heat shock protein family B (small) member 8)
- IGHMBP2 (immunoglobulin mu DNA binding protein 2)
- MT-ND6 (mitochondrially encoded NADH dehydrogenase 6)
- NARS1 (asparaginyl-tRNA synthetase 1)
- PLEKHG5 (pleckstrin homology and RhoGEF domain containing G5)
- PSMB1 (proteasome 20S subunit beta 1)
- REEP1 (receptor accessory protein 1)
- RTN2 (reticulon 2)
- SIGMAR1 (sigma receptor chaperone 1)
- SLC5A7 (solute carrier family 5 member 7)
- SORD (sorbitol dehydrogenase)
- SPTAN1 (spectrin alpha, non-erythrocytic 1)
- TRPV4 (transient receptor potential cation channel subfamily V member 4)
- UBA1 (ubiquitin like modifier activating enzyme 1)
- VAPA (VAMP associated protein A)
- VPS54 (VPS54 subunit of GARP complex)
- VRK1 (VRK serine/threonine kinase 1)
- VWA1 (von Willebrand factor A domain containing 1)
- WARS1 (tryptophanyl-tRNA synthetase 1)
